# SEC22B

Organism: Homo sapiens
Source: miEAA, NPInter mature

microRNAs (79):
- hsa-miR-340-3p
- hsa-miR-130a-3p
- hsa-miR-563
- hsa-miR-506-3p
- hsa-miR-488-3p
- hsa-miR-3163
- hsa-miR-301a-3p
- hsa-miR-548m
- hsa-miR-889-3p
- hsa-miR-9-3p
- hsa-miR-552-3p
- hsa-miR-7-1-3p
- hsa-miR-548s
- hsa-miR-373-3p
- hsa-miR-3127-5p
- hsa-miR-186-3p
- hsa-miR-3065-3p
- hsa-miR-575
- hsa-miR-4261
- hsa-miR-380-3p
- hsa-miR-449c-3p
- hsa-miR-122-3p
- hsa-miR-520d-3p
- hsa-miR-744-3p
- hsa-miR-302d-3p
- hsa-miR-545-3p
- hsa-miR-570-3p
- hsa-miR-124-3p
- hsa-miR-520b-3p
- hsa-miR-524-3p
- hsa-miR-216a-3p
- hsa-miR-302a-3p
- hsa-miR-1252-5p
- hsa-miR-106a-3p
- hsa-miR-3148
- hsa-miR-2115-3p
- hsa-miR-498-5p
- hsa-miR-621
- hsa-miR-302e
- hsa-miR-1305
- hsa-miR-520a-3p
- hsa-miR-205-5p
- hsa-miR-205-3p
- hsa-miR-1266-5p
- hsa-miR-32-3p
- hsa-miR-580-3p
- hsa-miR-19a-3p
- hsa-miR-4295
- hsa-miR-372-3p
- hsa-miR-520f-3p
- hsa-miR-520c-3p
- hsa-miR-548p
- hsa-miR-130b-3p
- hsa-miR-1304-5p
- hsa-miR-1825
- hsa-miR-219a-2-3p
- hsa-miR-1909-3p
- hsa-miR-3169
- hsa-miR-151a-3p
- hsa-miR-450b-3p
- hsa-miR-103a-2-5p
- hsa-miR-433-3p
- hsa-miR-3123
- hsa-miR-616-3p
- hsa-miR-1248
- hsa-miR-3156-5p
- hsa-miR-1288-3p
- hsa-miR-302b-3p
- hsa-miR-7-2-3p
- hsa-miR-3173-3p
- hsa-miR-409-3p
- hsa-miR-454-3p
- hsa-miR-520e-3p
- hsa-miR-512-3p
- hsa-miR-495-3p
- hsa-miR-301b-3p
- hsa-miR-365a-3p
- hsa-miR-302c-3p
- hsa-miR-19b-1-5p
